Relations of Saccharomyces cerevisiae TAF6 in curated interaction databases, through Pathway Commons

TAF6 interacts with ADA2 (IntAct/BioGRID) [PMID 9674426, 10611242, 11777910, 11805826, 12052880, 12186975 and 13 more]; ADH1 (IntAct/BioGRID) [PMID 21734642]; BDP1 (BioGRID) [PMID 12052880]; CHD1 (BioGRID) [PMID 15647753]; CNA1 (IntAct/BioGRID) [PMID 21734642]; DSN1 (BioGRID) [PMID 21107429]; EAF1 (IntAct) [PMID 16429126]; HAP2 (IntAct) [PMID 21179020]; IBA57 (IntAct/BioGRID) [PMID 21734642]; ICE2 (IntAct) [PMID 16429126]; IDI1 (IntAct) [PMID 18467557]; MED1 (IntAct) [PMID 16429126]; MED4 (IntAct) [PMID 16429126]; MED6 (IntAct) [PMID 16429126]; MED7 (IntAct/BioGRID) [PMID 11805826, 16429126]; MPD2 (IntAct/BioGRID) [PMID 21734642]; MTG1 (IntAct/BioGRID) [PMID 21734642]; NOP58 (IntAct/BioGRID) [PMID 21734642]; ORC1 (BioGRID) [PMID 20595233]; PAB1 (BioGRID) [PMID 12052880]; RCN2 (BioGRID) [PMID 11283351]; RFX1 (BioGRID) [PMID 16107689]; RPL10 (IntAct) [PMID 16429126]; RPL30 (IntAct/BioGRID) [PMID 21734642]; RPL7A (IntAct) [PMID 16429126].
TAF6 interacts with RPN2 (IntAct/BioGRID) [PMID 21734642]; SGF29 (IntAct/BioGRID) [PMID 11805826, 12052880, 14718168, 15506919, 15657441, 16429126 and 4 more]; TAF1 (IntAct/BioGRID) [PMID 7667272, 9154807, 9488488, 10611242, 10788514, 11158301 and 13 more]; TAF10 (IntAct/BioGRID) [PMID 7667272, 8662725, 9674426, 10788514, 11533254, 11805826 and 13 more]; TAF11 (IntAct/BioGRID) [PMID 9083082, 10788514, 12052880, 12138208, 15060133, 16429126 and 3 more]; TAF12 (IntAct/BioGRID) [PMID 9674426, 10611242, 10788514, 11473260, 11777910, 11805826 and 13 more]; TAF13 (IntAct/BioGRID) [PMID 10788514, 11805826, 12052880, 12138208, 15448131, 16429126 and 3 more]; TAF2 (IntAct/BioGRID) [PMID 10788514, 11805826, 12052880, 12138208, 12582245, 14718168 and 2 more]; TAF3 (IntAct/BioGRID) [PMID 10788514, 12052880, 12138208, 16429126, 16554755, 21734642]; TAF4 (IntAct/BioGRID) [PMID 10788514, 11473260, 12052880, 12138208, 12582245, 12840001 and 3 more]; TAF5 (IntAct/BioGRID) [PMID 9488488, 9674426, 9844640, 10788514, 11283351, 11585915 and 16 more]; TAF7 (IntAct/BioGRID) [PMID 10788514, 11805826, 12052880, 12138208, 12582245, 12840001 and 3 more]; TAF8 (IntAct/BioGRID) [PMID 10788514, 12052880, 12138208, 12582245, 12840001, 16429126 and 1 more]; TAF9 (IntAct/BioGRID) [PMID 9674426, 9885573, 10688190, 10788514, 11283351, 11473260 and 12 more]; TIF1 (IntAct/BioGRID) [PMID 21734642]; TRA1 (IntAct/BioGRID) [PMID 12052880, 12446794, 14718168, 15506919, 16429126, 20489023 and 2 more]; TYW1 (IntAct/BioGRID) [PMID 21734642]; YAP1 (IntAct/BioGRID) [PMID 16429126, 21734642].
TAF6 is in a complex with ADA2 (IntAct) [PMID 10422263, 12186975, 14681455, 14718168, 15260971, 15647753 and 1 more]; CHD1 (IntAct) [PMID 10422263, 12186975, 14681455, 14718168, 15260971, 15647753 and 1 more]; SGF29 (IntAct) [PMID 10422263, 12186975, 14681455, 14718168, 15260971, 15647753]; TAF1 (IntAct) [PMID 12093743, 14681455]; TAF10 (IntAct) [PMID 10422263, 12093743, 12186975, 14681455, 14718168, 15260971 and 2 more]; TAF11 (IntAct) [PMID 12093743, 14681455]; TAF12 (IntAct) [PMID 10422263, 12093743, 12186975, 14681455, 14718168, 15260971 and 2 more]; TAF13 (IntAct) [PMID 12093743, 14681455]; TAF2 (IntAct) [PMID 12093743, 14681455]; TAF3 (IntAct) [PMID 12093743, 14681455]; TAF4 (IntAct) [PMID 12093743, 14681455]; TAF5 (IntAct) [PMID 10422263, 12093743, 12186975, 14681455, 14718168, 15260971 and 2 more]; TAF7 (IntAct) [PMID 12093743, 14681455]; TAF8 (IntAct) [PMID 12093743, 14681455]; TAF9 (IntAct) [PMID 10422263, 12093743, 12186975, 14681455, 14718168, 15260971 and 2 more]; TRA1 (IntAct) [PMID 10422263, 12186975, 14681455, 14718168, 15260971, 15647753 and 1 more].